Life stage: 210 min post first-cleavage Ce
Species: Caenorhabditis elegans
Database: WormBase development annotations
Description: The time period encompassing the 210th minute post first cleavage at 20 Centigrade with respect to Sulston's lineage tree.
Identifier: WBls:0000321
Parent terms: is a occurrent; is a C. elegans life stage occurring during gastrulation; part of gastrulating embryo Ce

Genes expressed at this stage: WBPaper00040986 (111):
- lin-1 (ETS domain-containing protein)
- ceh-21 (Homeobox protein ceh-21)
- swsn-7 (ARID domain-containing protein;SWI/SNF chromatin remodeling complex subunit swsn-7)
- egl-5 (Homeobox protein egl-5)
- lsy-27 (Zinc finger protein lsy-27)
- fkh-4 (Forkhead box protein fkh-4)
- vab-7 (Homeobox protein vab-7)
- sma-9 (Transcription factor sma-9)
- lin-13 (Zinc finger protein lin-13)
- pes-1 (Forkhead box protein pes-1)
- aptf-4 (Transcription factor aptf-4)
- R144.3 (C2H2-type domain-containing protein)
- mnm-2 (Zinc finger protein mnm-2)
- nhr-171 (Nuclear receptor domain-containing protein)
- dpl-1 (Transcription factor dpl-1)
- ref-2 (Zinc finger transcription factor ref-2)
- tbx-38 (T-box protein 38)
- attf-4 (AT hook-containing protein attf-4)
- die-1 (C2H2-type domain-containing protein)
- cdc-5L (Cell division cycle 5-like protein)
- eef-1A.1 (Elongation factor 1-alpha)
- rbm-26 (C3H1-type domain-containing protein;RRM domain-containing protein)
- attf-2 (AT hook Transcription Factor family)
- glp-1 (glp-1/Notch intracellular domain)
- irx-1 (Putative iroquois-class homeodomain protein irx-1)
- mml-1 (BHLH domain-containing protein;Protein WBSCR14 homolog)
- pgp-2 (ABC-type xenobiotic transporter)
- tps-2 (Alpha,alpha-trehalose-phosphate synthase;Trehalose-6-phosphate phosphatase C-terminal domain-containing protein)
- pha-4 (Defective pharyngeal development protein 4)
- elt-6 (Transcription factor elt-6)
- F21D5.9 (C2H2-type domain-containing protein)
- dhhc-10 (Palmitoyltransferase)
- lin-39 (Homeobox protein lin-39)
- T22C8.3 (C2H2-type domain-containing protein)
- B0310.2 (C2H2-type domain-containing protein;Putative zinc finger protein B0310.2)
- ceh-27 (Homeobox domain-containing protein)
- mel-28 (Protein mel-28)
- myrf-2 (Myelin regulatory factor homolog 2, N-terminal)
- lin-32 (Protein lin-32)
- hlh-16 (BHLH domain-containing protein)
- ref-1 (Regulator of fusion ref-1)
- pbrm-1 (Bromo domain-containing protein;HMG box domain-containing protein)
- sdz-28 (BTB domain-containing protein)
- rad-54.L2 (Helicase ARIP4;Helicase ATP-binding domain-containing protein)
- nhr-2 (Nuclear hormone receptor family member nhr-2)
- zip-8 (bZIP transcription factor 8)
- unc-130 (Forkhead box protein unc-130)
- elt-1 (GATA-type domain-containing protein;Transcription factor elt-1)
- hsp-3 (Heat shock 70 kDa protein C)
- ceh-16 (Homeobox protein engrailed-like ceh-16)
- tbx-8 (T-box transcription factor tbx-8)
- hlh-26 (Helix-loop-helix protein 26)
- mep-1 (MOG interacting and ectopic P-granules protein 1)
- zip-9 (BZIP domain-containing protein)
- gadr-1 (pseudo)
- egl-27 (Egg-laying defective protein 27;GATA-type domain-containing protein)
- ceh-36 (Homeobox protein ceh-36)
- madf-10 (MADF domain-containing protein)
- C50F7.5 (Basic proline-rich protein)
- lin-11 (Protein lin-11)
- ttx-3 (LIM/homeobox protein ttx-3)
- ZK185.1 (C2H2-type domain-containing protein;Coiled-coil domain-containing protein 52)
- cwn-1 (Protein Wnt-1)
- C25D7.10 (TPT domain-containing protein)
- hnd-1 (Hand transcription factor 1)
- tbx-11 (Putative T-box protein 11)
- ceh-43 (Homeobox domain-containing protein;Homeobox protein ceh-43)
- sup-37 (C2H2-type domain-containing protein)
- his-72 (Histone H3.3 type 2)
- F16B12.6 (DUF7747 domain-containing protein)
- isw-1 (Chromatin-remodeling complex ATPase chain isw-1)
- alr-1 (Homeobox ARX homolog alr-1)
- ceh-41 (Homeobox domain-containing protein)
- dmd-4 (Doublesex- and mab-3-related transcription factor dmd-4)
- pax-3 (Paired box protein 3 homolog)
- nfyb-1 (Nuclear transcription factor Y subunit nfyb-1)
- nhr-25 (Nuclear hormone receptor family member nhr-25)
- hmg-1.2 (High mobility group protein 1.2)
- nhr-68 (NR LBD domain-containing protein;Nuclear hormone receptor family member nhr-68)
- lir-2 (C2H2-type domain-containing protein)
- sea-1 (T-box transcription factor 18)
- ceh-6 (Homeobox protein ceh-6)
- hlh-3 (Helix-loop-helix protein 3)
- moe-3 (CCCH-type zinc finger protein moe-3)
- cep-1 (Transcription factor cep-1)
- sdz-38 (C2H2-type domain-containing protein)
- lgmn-1 (legumain)
- dpy-31 (Zinc metalloproteinase dpy-31)
- cnd-1 (Neurogenic differentiation factor 1)
- hlh-1 (Myoblast determination protein 1 homolog)
- lin-26 (Transcription factor lin-26)
- tbx-35 (T-box transcription factor tbx-35)
- eor-1 (C2H2-type domain-containing protein;Zinc finger protein)
- elt-2 (Transcription factor elt-2)
- pros-1 (Homeobox protein prospero homolog 1)
- pgp-3 (Multidrug resistance protein pgp-3)
- skr-8 (Skp1-related protein)
- saeg-2 (Suppressor of activated egl-4 protein 2)
- tlp-1 (Zinc finger protein tlp-1)
- mir-57 (ncRNA)
- mab-5 (Homeobox protein mab-5)
- pal-1 (Homeobox protein pal-1)
- nob-1 (Homeobox protein nob-1)
- nhr-57 (Nuclear hormone receptor family member nhr-57)
- tbx-9 (T-box transcription factor tbx-9)
- nhr-69 (Nuclear hormone receptor family member nhr-69)
- dsl-1 (Delta-like protein dsl-1)
- nhr-79 (Nuclear hormone receptor family member nhr-79;Nuclear receptor domain-containing protein)
- nhr-67 (Nuclear hormone receptor family member nhr-67)
- nhr-49 (NR LBD domain-containing protein;Nuclear hormone receptor family member nhr-49)
- nhr-23 (Nuclear hormone receptor family member nhr-23)
